Organism: Macaca mulatta
Source: Gene Ontology annotations
Aspect: biological process
Evidence codes: IEA electronic annotation

Genes annotated directly (2):
- SLC35D1 (solute carrier family 35 member D1): involved in, IEA
- SLC35D2 (solute carrier family 35 member D2): involved in, IEA

GO term: UDP-glucuronate transmembrane transport
The directed movement of UDP-glucuronic acid into, out of or within a cell, or between cells, by means of some agent such as a transporter or pore. UDP-glucuronic acid is a substance composed of glucuronic acid in glycosidic linkage with uridine diphosphate.
Identifier: GO:0015787
Synonyms: UDP-glucuronic acid transmembrane transport
Parent terms: is a pyrimidine nucleotide-sugar transmembrane transport; is a carboxylic acid transmembrane transport
